Organism: Dictyostelium discoideum
Source: Gene Ontology annotations
Aspect: molecular function
Evidence codes: IBA biological aspect of ancestor

Genes annotated directly (1):
- MTH (7,8-dihydro-8-oxoguanine triphosphatase): enables, IBA

GO term: 8-oxo-dGDP phosphatase activity
Catalysis of the reaction 8-oxo-dGDP + H2O = 8-oxo-dGMP + phosphate.
Identifier: GO:0044715
Parent terms: is a nucleoside diphosphate phosphatase activity
